GO term: new mitotic spindle pole body
Species: Nakaseomyces glabratus CBS 138
Database: Gene Ontology annotations
Description: The spindle pole body that is formed by spindle pole body duplication, and to which proteins involved in mitotic exit signaling (for example, the septation initiation network in fission yeast) localize.
Identifier: GO:0071958
Synonyms: new SPB
Parent terms: is a mitotic spindle pole body
Aspect: cellular component
Evidence codes: IEA electronic annotation

Genes annotated directly: located in, IEA (4):
- CAGL0D04620g
- CAGL0G02805g
- CAGL0H01639g
- CAGL0H07535g
